# ciliary ganglion

Organism: Mus musculus
Source: Alliance of Genome Resources curated wild-type expression
Aspect: anatomical structure

Genes expressed here (5):
- Pax6 (paired box 6): (TS27, immunohistochemistry) PMID:8756438
- Hmx3 (H6 homeobox 3): (TS22, RNA in situ) PMID:11091080
- Hmx2 (H6 homeobox 2): (TS22, RNA in situ) PMID:11091080
- Plxna4 (plexin A4): (TS24, RNA in situ) PMID:12591607
- Gap43 (growth associated protein 43): (TS22, immunohistochemistry) PMID:12106019; (TS22, RNA in situ) PMID:12106019

Identifier: EMAPA:18222
Parent terms: is a parasympathetic ganglion
